# cckar

Organism: Homo sapiens
Source: Harmonizome dataset GeneRIF Biological Term Annotations
Set type: biological term
Association: gene-biological term associations from literature-supported statements describing functions of genes
Measurement: association by literature curation

cholecystokinin A receptor. This gene encodes a G-protein coupled receptor that binds non-sulfated members of the cholecystokinin (CCK) family of peptide hormones. This receptor is a major physiologic mediator of pancreatic enzyme secretion and smooth muscle contraction of the gallbladder and stomach. In the central and peripheral nervous system this receptor regulates satiety and the release of beta-endorphin and dopamine. [provided by RefSeq, Jul 2008] (NCBI Entrez Gene Database, 886)

Genes (3):
CCK, CCKAR, CCKBR
